# autoimmune glomerulonephritis

Organism: Drosophila melanogaster
Source: Alliance of Genome Resources disease annotations
Evidence codes: IEA electronic annotation

An autoimmune disease of urogenital tract that is located in the renal glomerulus.

Associated genes (1):
- CG9593 (uncharacterized protein): implicated via orthology, IEA based on Fgl2 (Mmu)

Identifier: DOID:0040094
Parent terms: is a autoimmune disease of urogenital tract
